# MP_ABNORMAL_INTESTINE_GOBLET_CELL_MORPHOLOGY

Organism: Mus musculus
Source: MSigDB 2026.2.Mm, Mammalian Phenotype Ontology

any structural anomaly of the glandular simple columnar epithelial cell found in the mucosal lining of the small and large intestine, whose primary function is to secrete gel-forming mucins, the major components of mucus; the goblet cell is a highly polarized unicellular exocrine gland with the nucleus and other organelles concentrated at the base of the cell; the remainder of the cell's cytoplasm is occupied by membrane-bound secretory granules containing mucin; the goblet shape is due to the mucus laden granules in the apical part expanding, causing that part of the cell to balloon; the apical plasma membrane projects microvilli to give an increased surface area for secretion

Members (61):
- Adamts18 (ADAM metallopeptidase with thrombospondin type 1 motif 18)
- Agr2 (anterior gradient 2)
- Apc (APC, WNT signaling pathway regulator)
- Arhgap17 (Rho GTPase activating protein 17)
- Bdnf (brain derived neurotrophic factor)
- Btbd8 (BTB domain containing 8)
- Cbfa2t2 (CBFA2/RUNX1 translocation partner 2)
- Cftr (CF transmembrane conductance regulator)
- Cldn15 (claudin 15)
- Ctnnb1 (catenin beta 1)
- Cyrib (CYFIP related Rac1 interactor B)
- E2f4 (E2F transcription factor 4)
- Ednrb (endothelin receptor type B)
- Elf3 (E74-like factor 3)
- Fam3d (FAM3 metabolism regulating signaling molecule D)
- Foxl1 (forkhead box L1)
- Gimap5 (GTPase, IMAP family member 5)
- Gpa33 (glycoprotein A33 transmembrane)
- Igf2bp1 (insulin-like growth factor 2 mRNA binding protein 1)
- Il13 (interleukin 13)
- Il17re (interleukin 17 receptor E)
- Il2 (interleukin 2)
- Il25 (interleukin 25)
- Il4 (interleukin 4)
- Il5 (interleukin 5)
- Il9 (interleukin 9)
- Inpp5d (inositol polyphosphate-5-phosphatase D)
- Klf4 (Kruppel-like transcription factor 4 (gut))
- Lama5 (laminin, alpha 5)
- Lep (leptin)
- Lpo (lactoperoxidase)
- Ltbp4 (latent transforming growth factor beta binding protein 4)
- Map1lc3b (microtubule-associated protein 1 light chain 3 beta)
- Map3k14 (mitogen-activated protein kinase kinase kinase 14)
- Misp (mitotic spindle positioning)
- Mmp9 (matrix metallopeptidase 9)
- Muc2 (mucin 2)
- Muc5ac (mucin 5, subtypes A and C, tracheobronchial/gastric)
- Myc (Myc proto-oncogene, bHLH transcription factor)
- Ncf1 (neutrophil cytosolic factor 1)
- Ndst4 (N-deacetylase/N-sulfotransferase (heparin glucosaminyl) 4)
- Nfil3 (nuclear factor, interleukin 3, regulated)
- Nherf1 (NHERF family PDZ scaffold protein 1)
- Nup35 (nucleoporin 35)
- Pcsk1 (proprotein convertase subtilisin/kexin type 1)
- Pglyrp1 (peptidoglycan recognition protein 1)
- Pglyrp2 (peptidoglycan recognition protein 2)
- Pglyrp3 (peptidoglycan recognition protein 3)
- Pglyrp4 (peptidoglycan recognition protein 4)
- Sav1 (salvador family WW domain containing 1)
- Sec23b (SEC23 homolog B, COPII coat complex component)
- Slc12a2 (solute carrier family 12, member 2)
- Slc9a8 (solute carrier family 9 (sodium/hydrogen exchanger), member 8)
- Spdef (SAM pointed domain containing ets transcription factor)
- Tcf7l2 (transcription factor 7 like 2, T cell specific, HMG box)
- Thra (thyroid hormone receptor alpha)
- Tlr4 (toll-like receptor 4)
- Tvp23b (trans-golgi network vesicle protein 23B)
- Usp22 (ubiquitin specific peptidase 22)
- Yipf6 (Yip1 domain family, member 6)
- Zranb1 (zinc finger, RAN-binding domain containing 1)

Exact source: MP:0003449
